OCM2 (Homo sapiens): relations recorded in curated interaction databases

OCM2 interacts with ARFGAP2 (BioGRID) [PMID 33961781]; GSR (HPRD) [PMID 2306116]; MED12 (BioGRID) [PMID 33961781]; TERF1 (IntAct/BioGRID) [PMID 21044950]; TERF2 (IntAct/BioGRID) [PMID 21044950]; TERF2IP (IntAct/BioGRID) [PMID 21044950]; ZMYM6 (BioGRID) [PMID 33961781]; ZNF708 (BioGRID) [PMID 33961781].